RPS7P4 (Homo sapiens): relations recorded in curated interaction databases

RPS7P4 interacts with AURKA (BioGRID) [PMID 23443559]; CAND1 (BioGRID) [PMID 21145461]; CUL1 (BioGRID) [PMID 21145461]; CUL3 (BioGRID) [PMID 21145461]; RPA1 (BioGRID) [PMID 24332808]; RPA2 (BioGRID) [PMID 24332808]; RPA3 (BioGRID) [PMID 24332808].